Organism: Candidozyma auris
Source: Gene Ontology annotations
Aspect: molecular function
Evidence codes: IEA electronic annotation

Genes annotated directly (1):
- B9J08_003509: enables, IEA

GO term: histone H3K4me/H3K4me2/H3K4me3 demethylase activity
Catalysis of the removal of a methyl group from a tri, a di or a monomethyl-lysine residue at position 4 of the histone H3 protein. This is a dioxygenase reaction that is dependent on Fe(II) and 2-oxoglutarate.
Identifier: GO:0034647
Synonyms: histone demethylase activity (H3-K4-me3 specific); histone demethylase activity (H3-trimethyl-K4 specific); histone H3-tri/di/monomethyl-lysine-4 demethylase activity
Parent terms: is a 2-oxoglutarate-dependent dioxygenase activity; is a histone H3K4 demethylase activity
